# protein geranylgeranyltransferase activity (GO:0004661)

Organism: Mus musculus
Source: miEAA, GO Annotations indirect mature

microRNAs (4):
- mmu-miR-30e-5p
- mmu-miR-335-3p
- mmu-miR-690
- mmu-miR-7b-5p
